# EGFR

Organism: Homo sapiens
Source: Harmonizome dataset KEA Substrates of Kinases
Set type: kinase
Association: substrate-kinase associations from low-throughput or high-throughput phosphoproteomics data
Measurement: association by data aggregation

epidermal growth factor receptor. The protein encoded by this gene is a transmembrane glycoprotein that is a member of the protein kinase superfamily. This protein is a receptor for members of the epidermal growth factor family. EGFR is a cell surface protein that binds to epidermal growth factor. Binding of the protein to a ligand induces receptor dimerization and tyrosine autophosphorylation and leads to cell proliferation. Mutations in this gene are associated with lung cancer. Multiple alternatively spliced transcript variants that encode different protein isoforms have been found for this gene. [provided by RefSeq, Jul 2010] (NCBI Entrez Gene Database, 1956)

Genes (108):
- TUBA4A (tubulin alpha 4a)
- TRIP4 (thyroid hormone receptor interactor 4)
- TUBA1A (tubulin alpha 1a)
- CDK6 (cyclin dependent kinase 6)
- GAB1 (GRB2 associated binding protein 1)
- CALM1 (calmodulin 1)
- STAT1 (signal transducer and activator of transcription 1)
- PIK3C2A (phosphatidylinositol-4-phosphate 3-kinase catalytic subunit type 2 alpha)
- GSTP1 (glutathione S-transferase pi 1)
- TEK (TEK receptor tyrosine kinase)
- ATP1A1 (ATPase Na+/K+ transporting subunit alpha 1)
- VAV2 (vav guanine nucleotide exchange factor 2)
- S100A9 (S100 calcium binding protein A9)
- ERBB2 (erb-b2 receptor tyrosine kinase 2)
- CCDC50 (coiled-coil domain containing 50)
- CBL (Cbl proto-oncogene)
- PKIA (cAMP-dependent protein kinase inhibitor alpha)
- PAG1 (phosphoprotein membrane anchor with glycosphingolipid microdomains 1)
- PDP1 (pyruvate dehydrogenase phosphatase catalytic subunit 1)
- SH3GL2 (SH3 domain containing GRB2 like 2, endophilin A1)
- USP24 (ubiquitin specific peptidase 24)
- S100A7 (S100 calcium binding protein A7)
- SEC13 (SEC13 homolog, nuclear pore and COPII component)
- SFN (stratifin)
- BCR (BCR activator of RhoGEF and GTPase)
- PABPC1 (poly(A) binding protein cytoplasmic 1)
- FYB1 (FYN binding protein 1)
- SH3BGRL3 (SH3 domain binding glutamate rich protein like 3)
- CLTCL1 (clathrin heavy chain like 1)
- NHERF1 (NHERF family PDZ scaffold protein 1)
- PCNA (proliferating cell nuclear antigen)
- GPRC5A (G protein-coupled receptor class C group 5 member A)
- USP9X (ubiquitin specific peptidase 9 X-linked)
- PRKD1 (protein kinase D1)
- EPS15 (epidermal growth factor receptor pathway substrate 15)
- ENAH (ENAH actin regulator)
- SHC3 (SHC adaptor protein 3)
- CALM3 (calmodulin 3)
- STAT5B (signal transducer and activator of transcription 5B)
- RGS16 (regulator of G protein signaling 16)
- SOCS7 (suppressor of cytokine signaling 7)
- BCAR1 (BCAR1 scaffold protein, Cas family member)
- PPP2CA (protein phosphatase 2 catalytic subunit alpha)
- STAM2 (signal transducing adaptor molecule 2)
- SLC3A2 (solute carrier family 3 member 2)
- EHD1 (EH domain containing 1)
- GRB2 (growth factor receptor bound protein 2)
- PAK1 (p21 (RAC1) activated kinase 1)
- CTNND1 (catenin delta 1)
- CAV2 (caveolin 2)
- EPB41 (erythrocyte membrane protein band 4.1)
- PLCG2 (phospholipase C gamma 2)
- PTK2 (protein tyrosine kinase 2)
- FCGR2A (Fc gamma receptor IIa)
- SYK (spleen associated tyrosine kinase)
- SRC (SRC proto-oncogene, non-receptor tyrosine kinase)
- ARHGAP35 (Rho GTPase activating protein 35)
- EZR (ezrin)
- ALCAM (activated leukocyte cell adhesion molecule)
- SH3BP2 (SH3 domain binding protein 2)
- PSMB4 (proteasome 20S subunit beta 4)
- PTPN1 (protein tyrosine phosphatase non-receptor type 1)
- MYL9 (myosin light chain 9)
- CTNNB1 (catenin beta 1)
- NFKBIA (NFKB inhibitor alpha)
- GRK2 (G protein-coupled receptor kinase 2)
- AGO2 (argonaute RISC catalytic component 2)
- EHD4 (EH domain containing 4)
- MAP2K1 (mitogen-activated protein kinase kinase 1)
- SCAMP3 (secretory carrier membrane protein 3)
- ICAM1 (intercellular adhesion molecule 1)
- LRRK1 (leucine rich repeat kinase 1)
- JAK2 (Janus kinase 2)
- EGFR (epidermal growth factor receptor)
- LYN (LYN proto-oncogene, Src family tyrosine kinase)
- HGS (hepatocyte growth factor-regulated tyrosine kinase substrate)
- STAT5A (signal transducer and activator of transcription 5A)
- EIF1 (eukaryotic translation initiation factor 1)
- ANXA1 (annexin A1)
- PALS2 (protein associated with LIN7 2, MAGUK p55 family member)
- CD5 (CD5 molecule)
- KDR (kinase insert domain receptor)
- HCLS1 (hematopoietic cell-specific Lyn substrate 1)
- ACTC1 (actin alpha cardiac muscle 1)
- EIF1B (eukaryotic translation initiation factor 1B)
- PLCG1 (phospholipase C gamma 1)
- MAPK1 (mitogen-activated protein kinase 1)
- FGFR1 (fibroblast growth factor receptor 1)
- CALM2 (calmodulin 2)
- CD33 (CD33 molecule)
- CRK (CRK proto-oncogene, adaptor protein)
- CLTA (clathrin light chain A)
- HOXC10 (homeobox C10)
- SHC1 (SHC adaptor protein 1)
- SCAMP1 (secretory carrier membrane protein 1)
- RASA1 (RAS p21 protein activator 1)
- MET (MET proto-oncogene, receptor tyrosine kinase)
- ATP1B1 (ATPase Na+/K+ transporting subunit beta 1)
- HDAC6 (histone deacetylase 6)
- WASF1 (WASP family member 1)
- SOCS5 (suppressor of cytokine signaling 5)
- GAPDH (glyceraldehyde-3-phosphate dehydrogenase)
- PLD2 (phospholipase D2)
- IFNAR2 (interferon alpha and beta receptor subunit 2)
- RAE1 (ribonucleic acid export 1)
- PTPRE (protein tyrosine phosphatase receptor type E)
- MUC1 (mucin 1, cell surface associated)
- PDGFRB (platelet derived growth factor receptor beta)

Link: http://www.ncbi.nlm.nih.gov/gene/1956
